# pentraxin receptor activity

Organism: Sus scrofa
Source: Gene Ontology annotations
Aspect: molecular function
Evidence codes: ISS sequence or structural similarity

Combining with a pentraxin and transmitting the signal from one side of the membrane to the other to initiate a change in cell activity.

Genes annotated directly (1):
- NPTXR (neuronal pentraxin receptor): enables, ISS

Identifier: GO:0008029
Synonyms: pentaxin receptor
Parent terms: is a opsonin receptor activity
